Pathway: fatty acid β-oxidation
Species: Homo sapiens
Database: Biocyc, Enrichment Map gene sets
Identifier: FAO-PWY

Genes (11):
ACAA2, ACSBG1, ACSBG2, ECHS1, ECI1, HADH, HADHA, HADHB, HSD17B10, SCP2, SLC27A2
